Organism: Schizosaccharomyces pombe
Source: Gene Ontology annotations
Aspect: cellular component
Evidence codes: IBA biological aspect of ancestor

Genes annotated directly (2):
- cut11 (spindle pole body docking protein Cut11): part of, IBA
- pom152: part of, IBA

GO term: nuclear pore transmembrane ring
A subcomplex of the nuclear pore complex (NPC) that spans the nuclear membrane and anchors the NPC to the nuclear envelope. In S. cerevisiae, the transmembrane ring is composed of Pom152p, Pom34p, and Ndc1p. In vertebrates, it is composed of Gp210, Ndc1, and Pom121. Components are arranged in 8-fold symmetrical 'spokes' around the central transport channel. A single 'spoke', can be isolated and is sometime referred to as the Ndc1 complex.
Identifier: GO:0070762
Synonyms: NDC1 complex; NDC1 subcomplex
Parent terms: is a nuclear protein-containing complex; part of nuclear pore
